Phenotype: sensitive to mitomycin C
Species: Schizosaccharomyces pombe
Database: PomBase single-locus phenotype annotations
Description: A phenotype observed in the vegetative growth phase of the life cycle in which cells show increased sensitivity to mitomycin C. Cells stop growing (and may die) at a concentration of mitomycin C that allows wild type cells to grow.
Identifier: FYPO:0000970
Synonyms: hypersensitive to mitomycin C; sensitive to mitomycin C during vegetative growth
Parent terms: is a increased sensitivity to chemical during vegetative growth

Genes whose perturbation gives this phenotype (4):
- fan1 (fanconi-associated nuclease 1): fan1delta (deletion, cell growth assay) PMID:24192486
- rad3 (ATR checkpoint kinase Rad3): rad3delta (deletion, cell growth assay) PMID:24192486; rad3-136 (unknown, Not assayed or wild type, cell growth assay) PMID:18062930
- rad51 (RecA family recombinase RAD51): rad51delta (deletion, cell growth assay) PMID:15336631
- rad55 (DNA recombination mediator, RecA family ATPase Rad55/Rhp55): rad55delta (deletion, cell growth assay) PMID:15336631
